Organism: Sus scrofa
Source: Gene Ontology annotations
Aspect: biological process
Evidence codes: IEA electronic annotation

Genes annotated directly (1):
- NR1H4 (nuclear receptor subfamily 1 group H member 4): involved in, IEA

GO term: positive regulation of ammonia assimilation cycle
Any process that activates or increases the frequency, rate or extent of ammonia assimilation cycle.
Identifier: GO:2001250
Synonyms: positive regulation of glutamate metabolic process via glutamine and ammonia; positive regulation of glutamate metabolism via glutamine and ammonia
Parent terms: is a positive regulation of amino acid metabolic process; is a positive regulation of nitrogen utilization; is a positive regulation of small molecule metabolic process; is a regulation of ammonia assimilation cycle
Regulates: positively regulates ammonia assimilation cycle
